microRNA set: TUSC7
Species: Homo sapiens
Database: miEAA, miRTarBase mature

microRNAs (1):
- hsa-miR-23b-3p
